regulation of gastric acid secretion
Sus scrofa, Gene Ontology annotations

Any process that modulates the rate frequency or extent of gastric secretion. Gastric secretion is the regulated release of gastric acid (hydrochloric acid) by parietal or oxyntic cells during digestion.

Identifier: GO:0060453
Parent terms: is a regulation of digestive system process; is a regulation of secretion
Regulates: regulates gastric acid secretion
Child terms with annotated genes: negative regulation of gastric acid secretion (1)
Aspect: biological process
Evidence codes: IEA electronic annotation; ISS sequence or structural similarity

Genes annotated directly (2):
- HIP1R (huntingtin interacting protein 1 related): involved in, IEA
- KCNQ1 (potassium voltage-gated channel subfamily Q member 1): involved in, ISS; IEA

Further genes annotated to more specific terms (1):
- TFF2 (trefoil factor 2)
